hsa-miR-509-3p
Homo sapiens, miRecords validated targets

Validated targets (1):
- NTRK3 (neurotrophic receptor tyrosine kinase 3): PMID 19370765
